GO term: phosphopyruvate hydratase complex
Species: Sus scrofa
Database: Gene Ontology annotations
Description: A multimeric enzyme complex, usually a dimer or an octamer, that catalyzes the conversion of 2-phospho-D-glycerate to phosphoenolpyruvate and water.
Identifier: GO:0000015
Synonyms: enolase complex
Parent terms: is a catalytic complex; part of cytosol
Aspect: cellular component
Evidence codes: IBA biological aspect of ancestor; IEA electronic annotation

Genes annotated directly: part of, IEA; IBA (4):
- ENO1 (enolase 1)
- ENO2 (enolase 2)
- ENO3 (enolase 3)
- ENO4 (enolase 4)
